17284363-Table4
Homo sapiens, Enrichr library GeneSigDB

Study: PMID:17284363
Set type: gene signatures transcribed from tables of published papers
Resource: https://pubmed.ncbi.nlm.nih.gov/22110038/

Genes (9):
- ABCA8 (ATP binding cassette subfamily A member 8)
- ABCG2 (ATP binding cassette subfamily G member 2 (JR blood group))
- ABCC1 (ATP binding cassette subfamily C member 1 (ABCC1 blood group))
- ABCB4 (ATP binding cassette subfamily B member 4)
- ABCC4 (ATP binding cassette subfamily C member 4 (PEL blood group))
- ABCA5 (ATP binding cassette subfamily A member 5)
- ABCB1 (ATP binding cassette subfamily B member 1)
- TAP1 (transporter 1, ATP binding cassette subfamily B member)
- ABCA6 (ATP binding cassette subfamily A member 6)
